Organism: Drosophila melanogaster
Source: FlyEnrichr library GO Cellular Component 2018
Set type: genes annotated to a Gene Ontology cellular component

Genes (40):
JIL-1, RpS5a, RpS9, RpL32, RpS18, RpS11, Nipped-B, spn-A, mle, RpL8, RpL41, spel1, RpS13, msl-1, thoc5, mei-W68, Dlip3, RpS2, RpL36, Sumo, Mat89Ba, ms(3)K81, RpL11, Blm, msl-2,
timeout, elB, SA2, mamo, RpS15, Cdk12, msl-3, Kah, tim, mof, lolal, rad50, sls, mod(mdg4), NSD

Gene set: nuclear chromosome (GO:0000228)
